# GO0007032 endosome organization

Organism: Homo sapiens
Source: miEAA, miRWalk GO mature

microRNAs (46):
hsa-miR-19a-3p hsa-miR-155-5p hsa-miR-340-5p hsa-miR-149-5p hsa-miR-30b-5p hsa-miR-16-5p hsa-miR-130b-3p hsa-miR-1229-3p hsa-miR-96-5p hsa-miR-181a-5p hsa-miR-181a-3p hsa-miR-19b-3p hsa-miR-100-5p hsa-miR-211-5p hsa-miR-20a-5p hsa-miR-374a-5p hsa-miR-21-5p hsa-miR-124-3p hsa-miR-221-3p hsa-miR-193b-3p hsa-miR-32-5p hsa-miR-375-3p hsa-miR-17-5p hsa-miR-183-5p hsa-miR-335-5p
hsa-miR-34a-5p hsa-miR-204-5p hsa-miR-125b-5p hsa-miR-760 hsa-miR-93-3p hsa-miR-484 hsa-miR-22-3p hsa-let-7c-5p hsa-miR-29a-3p hsa-miR-766-3p hsa-miR-615-3p hsa-miR-93-5p hsa-miR-877-3p hsa-miR-331-3p hsa-miR-324-3p hsa-miR-215-5p hsa-miR-192-5p hsa-miR-98-5p hsa-miR-23b-3p hsa-miR-1-3p hsa-miR-128-3p
